Blue rubber bleb nevus
Homo sapiens, Enrichr library Rare Diseases AutoRIF Gene Lists

Set type: genes associated with a disease
Resource: https://amp.pharm.mssm.edu/geneshot/

Genes (27):
DSE APC INHA STS TEK KIT SLC2A1 WT1 GNAQ CD34 CRP PIK3CA MAL LIPE IDE MKI67 NPS KRIT1 MIB1 GLMN PALM ESD MTOR HP CAD
AIDA PDGFRB
